# CAMK1D (calcium/calmodulin dependent protein kinase ID)

Organism: Homo sapiens
Source: PTMsigDB
Category: kinase substrate sites from in vitro kinase-to-phosphosite screens

Substrates and sites (25):
- GAB1 (GRB2 associated binding protein 1): S547
- RPRD2 (regulation of nuclear pre-mRNA domain containing 2): S1031
- USP8 (ubiquitin specific peptidase 8): S718; S719
- PFAS (phosphoribosylformylglycinamidine synthase): T216
- ATF2 (activating transcription factor 2): S62
- PALLD (palladin, cytoskeletal associated protein): S479
- PPP2R5A (protein phosphatase 2 regulatory subunit B'alpha): S472
- EPS8L2 (EPS8 signaling adaptor L2): S709
- CAMK2B (calcium/calmodulin dependent protein kinase II beta): T306; T307; T311
- MACF1 (microtubule actin crosslinking factor 1): S2362; S2364
- GFPT1 (glutamine--fructose-6-phosphate transaminase 1): S243
- PEA15 (proliferation and apoptosis adaptor protein 15): S116
- NUCKS1 (nuclear casein kinase and cyclin dependent kinase substrate 1): S113
- HSPB1 (heat shock protein family B (small) member 1): S15
- CAMK2A (calcium/calmodulin dependent protein kinase II alpha): T305; T306
- RIF1 (replication timing regulatory factor 1): S1688
- MKI67 (marker of proliferation Ki-67): T1764
- HNRNPM (heterogeneous nuclear ribonucleoprotein M): S579
- APC (APC regulator of Wnt signaling pathway): S1760
- PLEKHA5 (pleckstrin homology domain containing A5): S302
- SERBP1 (SERPINE1 mRNA binding protein 1): S247
- PRKRA (protein activator of interferon induced protein kinase EIF2AK2): S18
- BRAF (B-Raf proto-oncogene, serine/threonine kinase): S446
- CDCA3 (cell division cycle associated 3): S94
- ATP5F1A (ATP synthase F1 subunit alpha): S65
